BAZ1B (Homo sapiens): relations recorded in curated interaction databases

BAZ1B interacts with AATK (IntAct/BioGRID) [PMID 35384245]; ACE2 (BioGRID) [PMID 36057605]; ACP3 (HPRD) [PMID 15174051]; ACTB (HPRD) [PMID 16514417]; ACTL6A (BioGRID/HPRD) [PMID 12837248, 35831314]; ALPL (BioGRID) [PMID 31753913]; ANKRD50 (BioGRID) [PMID 33961781]; APEX1 (BioGRID) [PMID 34079125]; APOA1 (HPRD) [PMID 15174051]; APOL1 (HPRD) [PMID 15174051]; APOOL (BioGRID) [PMID 33961781]; ARID1A (BioGRID/HPRD) [PMID 12837248, 35831314]; ATAD5 (BioGRID) [PMID 21555454]; ATM (BioGRID) [PMID 24800743]; AXL (IntAct/BioGRID) [PMID 35384245]; BAZ1A (IntAct/BioGRID/HPRD) [PMID 11980720, 31045206]; BAZ2A (IntAct) [PMID 16514417]; BIRC3 (BioGRID) [PMID 30948266]; BMI1 (BioGRID) [PMID 26468281]; BRD2 (BioGRID) [PMID 30554943]; BRD3 (BioGRID) [PMID 30554943]; BRD4 (BioGRID) [PMID 30554943, 32416067]; C3 (HPRD) [PMID 15174051]; CBX1 (IntAct/BioGRID) [PMID 26496610]; CBX3 (BioGRID) [PMID 34079125].
BAZ1B interacts with CCDC8 (BioGRID) [PMID 24711643]; CDK12 (BioGRID) [PMID 31045206]; CDT1 (BioGRID) [PMID 18162579]; CENPA (BioGRID) [PMID 34079125]; CFTR (IntAct) [PMID 36012204]; CGAS (BioGRID) [PMID 30471916]; CHAF1A (HPRD) [PMID 12837248]; CHD3 (BioGRID) [PMID 28977666]; CHD4 (BioGRID) [PMID 28977666, 32744500]; CHMP4C (BioGRID) [PMID 31586073]; CIT (BioGRID) [PMID 31586073]; CTR9 (HPRD) [PMID 15174051]; CUL7 (BioGRID) [PMID 24711643]; DAXX (IntAct/BioGRID) [PMID 26496610, 33961781]; DCPS (BioGRID) [PMID 29478914]; DDR2 (IntAct/BioGRID) [PMID 35384245]; DDX21 (BioGRID) [PMID 35831314]; DEK (BioGRID) [PMID 16603771, 35831314]; DNAJC9 (BioGRID) [PMID 33957083]; DOT1L (BioGRID) [PMID 35850772]; E2F1 (BIND) [PMID 12808131]; EED (BioGRID) [PMID 24457600]; EP300 (BioGRID) [PMID 33742100]; ERCC6 (BioGRID) [PMID 16603771]; ESR1 (IntAct/BioGRID) [PMID 31527615].
BAZ1B interacts with ESR2 (BioGRID) [PMID 29509190]; ETV3 (IntAct/BioGRID) [PMID 35140242]; EXOSC1 (IntAct/BioGRID) [PMID 26496610]; FANCD2 (BioGRID) [PMID 31180492]; FBL (IntAct/BioGRID) [PMID 29568061]; FBXW7 (BioGRID) [PMID 33658012]; FGFR3 (IntAct/BioGRID) [PMID 35384245]; FLT1 (IntAct/BioGRID) [PMID 35384245]; FLT3 (IntAct/BioGRID) [PMID 35384245]; FN1 (HPRD) [PMID 15174051]; FZR1 (BioGRID) [PMID 33306668]; GATA4 (BioGRID) [PMID 35182466]; H1-0 (BioGRID) [PMID 35271311]; H1-2 (IntAct/BioGRID) [PMID 30021884, 33961781]; H1-4 (IntAct/BioGRID) [PMID 30021884, 33961781]; H2AC11 (BioGRID) [PMID 33961781]; H2AC13 (BioGRID) [PMID 33961781]; H2AC15 (BioGRID) [PMID 33961781]; H2AC16 (BioGRID) [PMID 33961781]; H2AC17 (BioGRID) [PMID 33961781]; H2AX (DIP/BioGRID) [PMID 19092802, 31045206, 32518374]; H2AZ1 (BioGRID) [PMID 35271311]; H2BC10 (BioGRID) [PMID 34079125]; H2BC21 (BioGRID) [PMID 35271311]; H2BC4 (BioGRID) [PMID 34079125].
BAZ1B interacts with H2BC6 (BioGRID) [PMID 34079125]; H2BC7 (BioGRID) [PMID 34079125]; H2BC8 (BioGRID) [PMID 34079125]; H2BC9 (IntAct/BioGRID) [PMID 30021884]; H3-3A (BioGRID) [PMID 36089195]; H3-3B (BioGRID) [PMID 36089195]; H3C1 (IntAct/BioGRID) [PMID 23319141, 29568061, 34079125, 36089195]; H3C10 (IntAct/BioGRID) [PMID 23319141, 29568061, 34079125, 36089195]; H3C11 (IntAct/BioGRID) [PMID 23319141, 29568061, 34079125, 36089195]; H3C12 (IntAct/BioGRID) [PMID 23319141, 29568061, 34079125, 36089195]; H3C2 (IntAct/BioGRID) [PMID 23319141, 29568061, 34079125, 36089195]; H3C3 (IntAct/BioGRID) [PMID 23319141, 29568061, 34079125, 36089195]; H3C4 (IntAct/BioGRID) [PMID 23319141, 29568061, 34079125, 36089195]; H3C6 (IntAct/BioGRID) [PMID 23319141, 29568061, 34079125, 36089195]; H3C7 (IntAct/BioGRID) [PMID 23319141, 29568061, 34079125, 36089195]; H3C8 (IntAct/BioGRID) [PMID 23319141, 29568061, 34079125, 36089195]; H4C1 (BioGRID) [PMID 30804502]; H4C11 (BioGRID) [PMID 30804502]; H4C12 (BioGRID) [PMID 30804502]; H4C13 (BioGRID) [PMID 30804502]; H4C14 (BioGRID) [PMID 30804502]; H4C15 (BioGRID) [PMID 30804502]; H4C16 (BioGRID) [PMID 30804502]; H4C2 (BioGRID) [PMID 30804502]; H4C3 (BioGRID) [PMID 30804502].
BAZ1B interacts with H4C4 (BioGRID) [PMID 30804502]; H4C5 (BioGRID) [PMID 30804502]; H4C6 (BioGRID) [PMID 30804502]; H4C8 (BioGRID) [PMID 30804502]; H4C9 (BioGRID) [PMID 30804502]; HBP1 (BioGRID) [PMID 29911972]; HDAC11 (IntAct/BioGRID) [PMID 23752268]; HDGF (BioGRID) [PMID 21907836]; HMGA1 (BioGRID) [PMID 35271311]; HMGN2 (BioGRID) [PMID 35271311]; HMGN5 (BioGRID) [PMID 35271311]; HNF4A (BIND) [PMID 14988562]; HNRNPCL2 (BioGRID) [PMID 33961781]; HNRNPU (IntAct/BioGRID) [PMID 26496610]; IFI16 (BioGRID) [PMID 25693804]; IGHG1 (HPRD) [PMID 15174051]; IGHM (IntAct/HPRD) [PMID 15174051]; IGKC (HPRD) [PMID 15174051]; ING3 (IntAct/BioGRID) [PMID 26496610]; KANSL1 (BioGRID) [PMID 32518374]; KAT8 (BioGRID) [PMID 32518374]; KDR (IntAct/BioGRID) [PMID 35384245]; KIF14 (BioGRID) [PMID 31586073]; KIF20A (BioGRID) [PMID 31586073]; KLF16 (IntAct/BioGRID) [PMID 35140242].
BAZ1B interacts with KLF8 (IntAct/BioGRID) [PMID 35140242]; KLF9 (IntAct/BioGRID) [PMID 35140242]; KLHL20 (BioGRID) [PMID 33961781]; KPNA1 (BioGRID) [PMID 33961781]; KRR1 (BioGRID) [PMID 33961781]; KRT1 (HPRD) [PMID 15174051]; KRT9 (HPRD) [PMID 15174051]; LGALS9 (BioGRID) [PMID 31995728]; LHX2 (IntAct/BioGRID) [PMID 35140242]; LMNA (BioGRID) [PMID 22412018, 32344865]; LMTK3 (IntAct/BioGRID) [PMID 35384245]; LYAR (IntAct/BioGRID) [PMID 30021884]; MAPRE1 (BioGRID) [PMID 35271311]; MAX (BIND) [PMID 12808131]; MBD3 (BioGRID) [PMID 22939629]; MECOM (BioGRID) [PMID 30462309]; MEN1 (BioGRID) [PMID 35850772]; MERTK (IntAct/BioGRID) [PMID 35384245]; MRPS10 (BioGRID) [PMID 24981860]; MTNR1A (IntAct/BioGRID) [PMID 26514267]; MYBBP1A (BioGRID) [PMID 16603771]; MYC (BIND/BioGRID) [PMID 12808131, 29467282, 36424410]; MYCN (BioGRID) [PMID 35013218]; MYH1 (IntAct) [PMID 16514417]; MYO1C (BioGRID/HPRD) [PMID 16514417, 16603771, 23555303, 35831314].
BAZ1B interacts with NAA40 (BioGRID) [PMID 33916271]; NCK1 (BioGRID) [PMID 35271311]; NECAP1 (BioGRID) [PMID 35271311]; NPM1 (BioGRID) [PMID 33961781]; NR2C2 (BioGRID) [PMID 30463901]; NR4A2 (IntAct/BioGRID) [PMID 20195357]; NSD2 (BioGRID) [PMID 31248990]; NUCKS1 (BioGRID) [PMID 35271311]; NUMA1 (BioGRID) [PMID 35271311]; NUPR1 (BioGRID) [PMID 32780723]; OBSL1 (BioGRID) [PMID 24711643]; OR5H6 (HPRD) [PMID 15174051]; PAPPA (HPRD) [PMID 15174051]; PARP1 (BioGRID) [PMID 35271311]; PCNA (BIND/BioGRID/HPRD) [PMID 15543136]; PHLDA3 (IntAct) [PMID 17353931]; PLEKHA4 (BioGRID) [PMID 31091453]; POLR1B (IntAct) [PMID 16514417]; POLR2A (BioGRID) [PMID 31045206]; POLR2C (BioGRID) [PMID 31045206]; PRC1 (BioGRID) [PMID 31586073]; PRDM16 (BioGRID) [PMID 30462309]; PYHIN1 (IntAct/BioGRID) [PMID 25665578, 28077445]; RAD18 (BioGRID) [PMID 31076518]; RARA (BioGRID) [PMID 33961781].
BAZ1B interacts with REPIN1 (BioGRID) [PMID 24981860]; REXO4 (BioGRID) [PMID 24981860, 33961781]; RHBDD1 (BioGRID) [PMID 31177093]; RHD (BioGRID) [PMID 16603771]; RIGI (BioGRID) [PMID 32513696]; RNF2 (BioGRID) [PMID 24457600]; RNF4 (BioGRID) [PMID 29180619]; ROS1 (IntAct/BioGRID) [PMID 35384245]; RPL10 (IntAct/BioGRID) [PMID 26496610]; RPL7L1 (BioGRID) [PMID 24981860]; RPS10 (BioGRID) [PMID 33961781]; RPS19 (BioGRID) [PMID 33961781]; RRP1B (IntAct/BioGRID) [PMID 20926688, 24981860]; RSF1 (BioGRID) [PMID 31045206]; RUNX1 (HPRD) [PMID 15174051]; SALL1 (BioGRID) [PMID 34795231]; SCARNA22 (BioGRID) [PMID 22751105]; SEMG1 (BioGRID) [PMID 31753913]; SF3B1 (BioGRID) [PMID 16603771, 35831314]; SIRT1 (BioGRID) [PMID 32518374]; SIRT7 (BioGRID) [PMID 22586326]; SKA3 (BioGRID) [PMID 33106477]; SMARCA1 (IntAct/BioGRID/HPRD) [PMID 11980720, 30021884, 31753913, 35271311]; SMARCA2 (HPRD) [PMID 12837248]; SMARCA4 (BioGRID/HPRD) [PMID 12837248, 22939629, 35831314].
BAZ1B interacts with SMARCA5 (IntAct/BioGRID/HPRD) [PMID 11980720, 16514417, 16603771, 22939629, 23555303, 24981860 and 6 more]; SMARCB1 (BioGRID/HPRD) [PMID 12837248, 35831314]; SMARCC1 (BioGRID/HPRD) [PMID 12837248, 22939629, 35831314]; SMARCC2 (BioGRID/HPRD) [PMID 12837248, 22939629, 35831314]; SMARCD1 (HPRD) [PMID 12837248]; SMARCD2 (BioGRID) [PMID 22939629]; SMARCE1 (BioGRID/HPRD) [PMID 12837248, 35831314]; SOX2 (IntAct/BioGRID) [PMID 35140242]; SRRM2 (BioGRID) [PMID 22939629]; STAU1 (BioGRID) [PMID 30948266]; SUMO2 (BioGRID) [PMID 19394292]; SUPT16H (HPRD) [PMID 12837248]; SUPT5H (BioGRID) [PMID 31045206]; SUPT6H (BioGRID) [PMID 31045206]; TEK (IntAct/BioGRID) [PMID 35384245]; TFAM (BioGRID) [PMID 24981860]; TIAM1 (HPRD) [PMID 15174051]; TIPARP (BioGRID) [PMID 35439318]; TOP1 (BioGRID) [PMID 35271311]; TOP2A (BioGRID) [PMID 35271311]; TOP2B (BioGRID/HPRD) [PMID 12837248, 22939629]; TRIM28 (BioGRID) [PMID 29955894]; TRIM33 (IntAct) [PMID 20603019]; TRIM66 (BioGRID) [PMID 31753913]; TRIM67 (BioGRID) [PMID 36215168].
BAZ1B interacts with USP53 (BioGRID) [PMID 35654790]; UTP23 (BioGRID) [PMID 33961781]; VDR (HPRD) [PMID 12837248]; VIRMA (BioGRID) [PMID 29507755]; XRCC6 (BioGRID) [PMID 30585729]; ZBTB2 (BioGRID) [PMID 33301849]; ZC3HAV1 (IntAct/BioGRID) [PMID 28514442, 33961781]; ZNF263 (BioGRID) [PMID 32051553]; ZNF330 (BioGRID) [PMID 34079125]; ZNF346 (BioGRID) [PMID 33961781]; ZRANB1 (BioGRID) [PMID 35944360].
BAZ1B is affected by ribosomal RNA (IntAct) [PMID 12769854, 14681455, 15558034, 16514417, 16603771, 21326359 and 7 more].
BAZ1B is in a complex with ACTL6A (CORUM) [PMID 12837248]; ARID1A (CORUM) [PMID 12837248]; CHAF1A (CORUM) [PMID 12837248]; DDX21 (IntAct/CORUM) [PMID 12769854, 14681455, 15558034, 16514417, 16603771, 21326359 and 8 more]; DEK (IntAct/CORUM) [PMID 12769854, 14681455, 15558034, 16514417, 16603771, 21326359 and 8 more]; ERCC6 (IntAct/CORUM) [PMID 12769854, 14681455, 15558034, 16514417, 16603771, 21326359 and 8 more]; MYBBP1A (IntAct/CORUM) [PMID 12769854, 14681455, 15558034, 16514417, 16603771, 21326359 and 8 more]; MYO1C (IntAct/CORUM) [PMID 12769854, 14681455, 15558034, 16514417, 16603771, 21326359 and 8 more]; SF3B1 (IntAct/CORUM) [PMID 12769854, 14681455, 15558034, 16514417, 16603771, 21326359 and 8 more]; SMARCA2 (CORUM) [PMID 12837248]; SMARCA4 (CORUM) [PMID 12837248]; SMARCA5 (IntAct/CORUM) [PMID 11980720, 12769854, 14681455, 15543136, 15558034, 16514417 and 11 more]; SMARCB1 (CORUM) [PMID 12837248]; SMARCC1 (CORUM) [PMID 12837248]; SMARCC2 (CORUM) [PMID 12837248]; SMARCD1 (CORUM) [PMID 12837248]; SMARCE1 (CORUM) [PMID 12837248]; SPEF2 (CORUM) [PMID 16603771]; SUPT16H (CORUM) [PMID 12837248]; TOP2B (CORUM) [PMID 12837248]; VDR (CORUM) [PMID 12837248].